Signature: Leukemia_Cao06_56genes
Species: Homo sapiens
Database: GeneSigDB
Description: Table 2  List of differentially expressed genes of NB4 cells Only genes with 2-fold or more increase and 0.5-fold or more decrease in expression between 2 and 20ÿ?mol/l Na2SeO3-treated NB4 cells are listed.
Tissue: Leukemia
Study organism: Human
Platform: Clontech_Atlas_13K
Source paper: PMID 16705456, Table21

Genes (56):
- MAP3K14 (mitogen-activated protein kinase kinase kinase 14)
- MAPK12 (mitogen-activated protein kinase 12)
- CDKL1 (cyclin dependent kinase like 1)
- CDC6 (cell division cycle 6)
- CDK4 (cyclin dependent kinase 4)
- CDK7 (cyclin dependent kinase 7)
- AKT1 (AKT serine/threonine kinase 1)
- DDIT3 (DNA damage inducible transcript 3)
- BAX (BCL2 associated X, apoptosis regulator)
- CCNG1 (cyclin G1)
- DAXX (death domain associated protein)
- RBBP6 (RB binding protein 6, ubiquitin ligase)
- MAP2K1 (mitogen-activated protein kinase kinase 1)
- CDC37 (cell division cycle 37, HSP90 cochaperone)
- CASP7 (caspase 7)
- MGST1 (microsomal glutathione S-transferase 1)
- PFDN5 (prefoldin subunit 5)
- DAPK1 (death associated protein kinase 1)
- NME1 (NME/NM23 nucleoside diphosphate kinase 1)
- CLK1 (CDC like kinase 1)
- BRAF (B-Raf proto-oncogene, serine/threonine kinase)
- PRODH (proline dehydrogenase 1)
- BIRC2 (baculoviral IAP repeat containing 2)
- GSTO1 (glutathione S-transferase omega 1)
- CASP3 (caspase 3)
- BAK1 (BCL2 antagonist/killer 1)
- PDE1B (phosphodiesterase 1B)
- GADD45A (growth arrest and DNA damage inducible alpha)
- KDM5A (lysine demethylase 5A)
- CDK5R1 (cyclin dependent kinase 5 regulatory subunit 1)
- CDKN2B (cyclin dependent kinase inhibitor 2B)
- GSTT1 (glutathione S-transferase theta 1)
- CCND1 (cyclin D1)
- RBBP4 (RB binding protein 4, chromatin remodeling factor)
- CASP9 (caspase 9)
- CCNC (cyclin C)
- GRB2 (growth factor receptor bound protein 2)
- CASP10 (caspase 10)
- CDKN1C (cyclin dependent kinase inhibitor 1C)
- MNAT1 (MNAT1 component of CDK activating kinase)
- TNFRSF25 (TNF receptor superfamily member 25)
- TFDP1 (transcription factor Dp-1)
- CCNE1 (cyclin E1)
- CLK3 (CDC like kinase 3)
- CDK9 (cyclin dependent kinase 9)
- CDK5 (cyclin dependent kinase 5)
- MAP2K6 (mitogen-activated protein kinase kinase 6)
- PDCD2 (programmed cell death 2)
- CD70 (CD70 molecule)
- CCND2 (cyclin D2)
- LTB (lymphotoxin beta)
- TNFSF10 (TNF superfamily member 10)
- BIRC3 (baculoviral IAP repeat containing 3)
- CDK17 (cyclin dependent kinase 17)
- GRB10 (growth factor receptor bound protein 10)
- PCNA (proliferating cell nuclear antigen)
